Organism: Mus musculus
Source: miEAA, NPInter mature

microRNAs (4):
mmu-miR-762 mmu-miR-672-5p mmu-miR-296-3p mmu-miR-145a-3p

microRNA set: Mark2
